# H3K4me1_G1E-ER4_mm9_1 (part 3 of 3)

Organism: Mus musculus (genes given as human orthologs)
Source: Harmonizome dataset ENCODE Histone Modification Site Profiles
Set type: histone modification site profile
Association: gene-histone modification site profile associations by modification of histone near gene in cell line
Measurement: histone DNA-binding by ChIP-seq

Genes, continued:
TRIM31, DLL3, TTC17, TM4SF19, FBXL5, CD19, EXOC6B, UPK3BL1, IBTK, AQP1, XKR8, MPND, CHKB, KIAA0930, CAGE1, MIR425, CEMIP2, PCNX4, CDKN3, MIOS, CYP1A2, RAD51AP1, SLC43A1, BMI1, C6orf62,
CNOT4, KIF2C, ECHDC3, ARGLU1, OR5B12, PLLP, MIR2861, PDE6G, ELAPOR1, SIX5, WIPI2, ARIH1, FAM13A, RNASEH1, CYB561D1, LRRC17, MED1, CHD8, DCTN6, AP1S2, VPS51, RBM12B, CRYGD, RAB6A, UBFD1,
TTC28, ALS2, IL17RC, ATG10, TMED3, PWWP2A, VDR, GET3, TOMM70, C11orf65, PARD6B, PIK3IP1, ENTPD7, DMKN, MIR876, DHX40, MUM1, AAAS, NR1D2, CDC23, VSIR, ASB10, ATP6V1B1, ATP13A1, TBC1D9B,
CHN1, HLA-DMB, BTF3, GRAP, SV2C, HOXA3, CIMIP5, NOP56, RANGAP1, ACADS, HTR4, SBK3, CTNS, ADM2, TEX10, AP1M1, SURF2, ASB12, CIP2A, VPREB1, DENND10, RASSF6, SDC1, TOMM40L, CD247,
MIR129-1, ANAPC15, TMUB2, CD27, CATSPERG, MXD4, MISO1, NTAN1, CIART, CASTOR1, SELENBP1, FIGLA, VPS50, CCDC134, KCNAB3, SLC38A7, VHL, LEAP2, SKA1, PPM1G, RBKS, NFKBIL1, DOLK, SPAG4, HBS1L,
ARHGEF9, MRPL42, MIR1224, TMEM35B, TERF2, MEA1, RBM45, ARG2, PEX5, SPIC, CTU1, L3MBTL1, OOSP2, ZFP41, ADRB3, TPD52L3, NDUFB8, MX1, PLRG1, RPS6, SETDB2, ASB3, MGMT, PRSS41, SNHG5,
VTN, IST1, DENND11, DPM3, ABL1, ESPNL, ZSCAN26, PTRH1, MDP1, STRA13, MIEF1, SNORD99, ALAS2, GPS1, SNORA44, OSTC, SETDB1, LRRC47, THSD7A, CNNM2, LZTS2, KLK10, TRAF5, SMPDL3B, C2CD4D,
ADA, YPEL4, AKR1E2, GSTO1, ARV1, IFI44L, TAF6, PYGO2, BMP10, POLN, LCK, ZFP28, MSH3, CFAP52, RHNO1, COLGALT1, EFCAB3, EIF4A3, CXCL9, KBTBD12, DNAJB3P, ZNF768, BDH2, TP53BP1, NDUFB6,
E2F4, MIR103A2, SVBP, PTRHD1, TSPYL4, IL6ST, ATE1, RMDN2, MED9, ZNF251, H2AC6, TREM1, ODF1, NRXN2, B4GALNT2, CISD3, PRKAB2, STX8, ERP44, VSIG2, DNAJB11, TADA3, PPP1R42, TERC, LPAR4,
ZBTB12, RABIF, GPR15, CERS1, CLRN3, TSHR, SLFNL1, PIAS2, MPP7, FAM219B, LRRC4B, TRIM21, IL27, GBGT1, SLC75A1, BABAM1, PAK1IP1, FRG1, SPR, ATRN, LEFTY1, KIF20B, PSMG1, TXLNB, BNIP5,
SUCLG2, PDCD6, LBX2, MIR542, STYX, THADA, ATP5MJ, ARFIP1, NCK1, KLC1, GFM2, PGGT1B, MC5R, CACNA1S, TPM1, DZANK1, LANCL1, CCS, POU4F1, FIMP1, ACP1, RPPH1, HUS1, CD36, NHSL1,
ST8SIA1, TRPM5, MFSD6, ZCCHC2, ATP5PD, MIR760, BAAT, GPHN, SACK1C, MIR365A, CCDC33, ARMC5, VIPAS39, ADGRG3, IRAK1BP1, ALDH9A1, EEF2KMT, BTRC, TSPAN10, LAMA5, SRA1, EI24, ARHGEF37, MRPL41, MCUR1,
HLX, AP2B1, TNFRSF25, CNN1, SYNJ2, CA1, LST1, KMT5C, PIK3AP1, PDP1, SCARB2, MIR429, DHX32, TCEAL5, HMCN1, NAA30, PFDN1, SKAP1, ZMAT2, CD48, SS18, NUDT16L1, GUCA2B, USE1, IFRD1,
CCDC116, ESR2, CMIP, RPL32, PRMT5, PRRC2C, COLGALT2, NAAA, SAP30L, MAS1, TPP2, TRIM15, ARF3, FNDC10, KIF1A, RNGTT, MYSM1, FBXL18, KBTBD7, ATP2A3, RNF7, RNPC3, SETD7, ACAT1, MTF1,
MYO7B, BLOC1S5, ADIPOR2, MRGPRE, CHAF1B, PQBP1, DGUOK, MCRIP2, CANT1, ADAMTS5, PIGK, SNAP47, TM6SF2, FAM168A, POP7, TRIR, GAL3ST2, S100A1, PHKG2, LRRC49, WDR89, LAMTOR3, TEX264, CAPN7, CTDSPL2,
TTC33, TCAM1P, SCAMP2, PROX2, SH2D5, EFCAB11, TRMT10A, TMEM184B, ATP1A3, ANO8, NLGN2, C3orf52, USP14, KDM1B, CX3CL1, KCTD6, TMT1B, ZMYM4, SLC22A13, OTUD3, BAG4, RHBDL2, KRT79, MRPL3, C15orf40,
PHOSPHO2, DIS3L, HSF1, N4BP1, RAD52, ZC3H8, ZNF560, ANKRD40, RPLP1, GPHB5, ZMAT3, HAUS2, MUTYH, PIAS1, TRUB1, CDKN2AIP, PHC3, PRR3, STAG2, CPT1A, BBS12, H3C7, PFKFB1, PREP, SIKE1,
C15orf61, TCF12, CIB3, TPM4, MTRES1, APMAP, SMG1, ADAM5, SIRT3, TCAIM, H2BC21, RORB, ARMCX3, PARP4, HDDC2, CROT, BRPF3, LGALS8, TMEM170A, SLC38A5, CCND1, JPH2, TEX22, CXCR1, PRPSAP1,
RAP1GAP, DDC, CAPG, HES2, RNASE11, UBQLN2, SIX1, EFHD1, ABRAXAS1, DNASE2B, DRC1, CHRM1, B4GALT7, SAMD7, TP53, DNLZ, CA5B, CDC37, ACADSB, MNT, TSLIG3C, TAFAZZIN, HGSNAT, CCDC91, TEDC2,
PNMA8A, RPP38, AK1, SIDT2, SARS1, OXA1L, TAF1B, GAL, RAB3IP, TMF1, DTWD1, PCBP2, DAD1, SPTY2D1, NDUFC2, CSF2, SLC35B1, DDRGK1, NR2C1, LGI4, NPAT, RALBP1, DAGLA, ZNF446, EZH1,
POU6F1, TLE3, LNPK, TMEM179B, RGS16, MRPL43, SCAI, PPP1R12A, DTX2, MON1A, PXT1, MIR190B, H2AC21, ADD2, DDX49, ENO2, AHI1, FRA10AC1, MON1B, PPIF, INPP4A, SGCG, GPBP1, FABP5, PDIA6,
CHD6, S1PR2, PELP1, MPP2, ANKH, TWF2, ACAP2, SLC44A1, THTPA, BCL3, RTEL1, PLEKHB2, KLHDC8B, PLAA, C3orf18, CYP4F2, STOML2, LIN54, ARHGAP33, CYB561A3, ZNF174, SAP30, MSANTD1, THOC3, LASP1,
MAGEE1, IL15RA, RSPO3, CZIB, FAM91A1, TYRO3, DENND6A, TRNAU1AP, UBE2L3, GNG8, UVRAG, GGCT, SPIN1, PRSS42P, CAPRIN2, NR3C1, CDK2AP1, NDUFAF8, TENT5D, TARS1, MYO1F, MORN2, COL1A2, BSCL2, ACADM,
ZNF226, PRPS1, ATP23, UBXN6, F2RL3, TTI1, NCF4, GULOP, KCNJ12, WDR36, LHPP, HLA-DOA, HEATR5A, CA13, RLIG1, STX16, RPS23, ARHGAP19, HSDL1, MIS18BP1, NPEPL1, RRAGC, SMPD5, CLEC18A, PIGW,
ENDOD1, C3AR1, ATG101, SLC4A5, ARNT, NACC2, LRBA, PIGT, RAB15, MRPS17, ZNF329, CSTF1, SLC24A5, PATZ1, KPNA4, OTUD4, H2AC7, POU2F1, MFN2, HDAC6, SCGB3A1, RELL2, PDIK1L, RENBP, MCM3AP,
ABHD12, XAF1, SRD5A1, NAT8, NKPD1, WWP1, CNOT8, CDK13, CRK, PITX3, TASP1, LRRC14B, DEDD2, HINT2, MARVELD2, ABCC10, ADAM17, STARD10, USP37, SYDE1, TNRC18, LPCAT4, PLAAT3, ZXDC, CLDN12,
DPP8, ATOX1, LIMS1, PSPC1, MESP1, NATD1, RETSAT, ANO3, TBC1D22B, TARS3, CNBP, BCL7B, PRIM1, PCBD2, AVL9, AGXT, SPATA31F1, RIPK3, AEBP1, INTS12, FYN, TUBA8, AFG1L, SANBR, ACYP2,
COX7A1, AGO2, LAPTM5, NECAB3, PIGY, RNF32, INSRR, SCRT1, MRPL16, SERAC1, ABCG5, IL1R2, WFDC9, ROPN1L, CACNB1, MRPL35, CTNNBL1, MGP, SHC4, TPST1, POLR2G, CEL, LDLRAD3, TMED2, FAM3A,
SECISBP2L, SLC25A22, SEC61G, FBXO7, VPS13A, ARHGAP30, ENO3, IL31, ALG1, MOS, BCLAF1, NFS1, TECTA, SNORD15B, B4GALT1, PAPLN, SPINK8, RPL3L, FERMT2, ATAD3A, MYO1A, EIF3C, SLC36A1, AMER1, ACSM4,
TRIM6, RXRA, MTX2, PHRF1, TRIM38, XRN2, MTMR2, ZNF449, FOCAD, HEXB, KCNQ1OT1, ASB8, TMEM202, PTPN21, ERO1B, SLC39A3, TREML1, MRPS10, ITM2C, ARID4B, PJA2, TMEM42, TMEM107, DCP1B, COMMD3,
NPC1L1, CWH43, HCN3, ARL10, PDE7B, MYL12B, TBX19, NFKBIZ, TBX10, RNF182, BUB3, PRAF2, LMAN2L, RAB14, CDIN1, CTTN, TMEM25, TTF1, MICAL3, AURKB, SNW1, RRP36, AHCYL2, SSR3, ZNF688,
TADA2B, CR2, PIAS3, GOPC, ZC3H13, MTMR14, MIR499A, ARMCX4, TNFRSF10B, RCC1, FUT1, MRPS25, CRYZL1, RPL27A, MCHR1, ZMYND10, STK3, METTL5, GMCL1, MRM2, ZNF280C, STX6, CDA, MAP3K20, MRNIP,
RNF6, TOMM7, OR10J3, MTSS2, NTRK1, TBL3, CRYGN, MTERF2, PBX3, SYCE3, AAR2, GPALPP1, REEP1, ITPRID2, RCAN1, RDX, CAND1, SGO1, RNF187, NOL8, SLC49A3, ANO10, TGM7, KLHDC7B, PPP3R1,
RFXAP, SPAG5, ZMYM1, BLOC1S1, SERPINI1, MUC1, NUP88, TEFM, IL1B, KCNJ10, C1QTNF6, ATP6V1G2, LARP4, AKR1B1, MELTF, TRAF3IP3, CFD, DECR1, SLC4A11, SUMO3, MRPS18C, MAPRE3, TUBGCP6, SLC25A46, ZNF433,
FBXW2, PRUNE2, ESS2, SMPD4, MDH1B, ACOT1, UPF3A, SNORD58B, NKRF, INPP5E, B3GNT1, PPT1, SOCS4, EPHB6, TCOF1, HYCC2, CLN6, SOX6, STEAP1, GLUL, ERN1, EIF4H, TP53BP2, MORC3, RWDD2B,
ZXDB, PPP1R16A, MR1, APOL2, TSGA13, FOXP2, MTMR6, ZSCAN29, USP29, INTS2, GNB1L, BAP1, LHB, AVIL, ARMC12, EXOSC9, MED7, SYPL2, SLC6A9, THRB, SPDYA, LOC102723545, DDX23, MPZL3, ABCG8,
GLOD4, SFXN4, TBXA2R, KLC2, WRNIP1, SOD1, RNF128, RAPGEF3, RNF113A, GINS1, COG7, RASL11B, KNTC1, PPP1R36, TSPAN17, NOXRED1, RPS5, BCL2A1, NDUFS4, MTNAP1, NDRG1, CTH, TMX4, FAM149B1, POC1A,
POLG2, SLC18A1, ACAA1, ZNF267, CGNL1, TEX12, PTPN1, HELZ, MANBAL, CPNE3, CNGA4, CEP44, RNF114, RBAK, ZNF746, RTTN, RPS13, COL7A1, AFAP1L1, ATF3, THEMIS2, B4GALT2, RNF44, DPAGT1, ARHGEF10L,
ETV6, INHA, PBK, RAMP1, FCSK, DNAJC12, LEFTY2, MIR219A1, THAP6, BRAF, OLFML3, BRD3, MTMR1, P2RY1, MX2, WNT2, RNF24, UBAP1, CD55, RAB33B, NCOA1, HMOX1, PIGN, ZNF318, GSTZ1,
SLC25A41, CIB1, PKHD1L1, PPP1R11, RDH11, PSENEN, CRKL, ZSCAN12, OGDH, RELCH, TNFSF4, TECPR1, H3C6, CTNND1, OSBPL11, MTG1, ANKRD28, PSME4, ZNHIT6, GPATCH2, GNPTG, ELAPOR2, LDB1, EFTUD2, GPATCH11,
PDGFRA, SKP2, MYORG, ARPC5, AGO3, LIMK1, STK11IP, CDC25B, TTK, COMTD1, G6PD, ZC3HC1, BCL9L, BNIP3L, TMEM220, PDZD8, RASAL3, GDA, CFAP184, SAYSD1, DHODH, MELK, SLC16A4, SNORA20, C19orf81,
XPO6, GNG10, WNK4, IPO9, ANKRD13C, RFNG, NEDD1, FOXK1, TDRD3, HEATR6, RAP1GDS1, PLCD4, FTSJ1, ECE2, DIRAS1, LYPLA1, BRF2, KATNA1, ARL5B, BORCS7, ZC3HAV1L, MIR9-2, FAM169A, RPL24, ASPH,
SKA3, SSH3, MIR497, PPP2R5C, ADH5, SBK1, ADGRF2P, TMEM216, PIERCE2, CFAP73, DGCR2, CR1L, VPS54, STMN3, MRPL32, TYW5, PTAR1, EDA2R, SLC9D1, DALRD3, PLAC8, PHF2, DMAC2, VWCE, SLC37A2,
DHFR, TMEM123, UTP20, ACTC1, RASSF2, ITPKA, TXNDC5, GDF6, SPCS1, NDUFAF1, SRP14, SSB, ABHD5, PLA2G10, EPB42, C8orf82, SH2B3, DCTN3, TUSC2, ADAT1, RNF216, OPA1, CSDE1, PM20D1, RBM6,
TUBG1, ASAH1, SLC13A4, ZNF597, PIK3C3, RHPN2, SUPT3H, RNF125, SNHG9, COQ8A, TRIT1, RHOD, MRPS28, ACBD6, PTGS1, MMRN2, SLC1A4, MCFD2, LYPD3, SPAG6, TAF6L, IRS1, PTGDR2, RAB3IL1, CAPNS1,
NOL7, ENPEP, NFAT5, MARK4, ZFAND1, MIR339, SELENOK, FAM178B, GAA, ARF5, USP21, CLOCK, BACC1, PPIH, SNORD103C, ELMOD2, CLHC1, RPP25L, DNAJC17, SLC38A6, TAF12, CYRIB, ENOPH1, TOMM34, DNALI1,
PIEZO1, ATF6, MTDH, ACVR2A, IFT74, FCRLA, UBE2C, PLEKHM2, PLXNC1, SMU1, PHF7, TFPI, SMG6, ARHGAP9, NCDN, CARD9, KIAA0586, MIR761, PDP2, KIF24, ZNF593, ARL6, MFAP2, OR2H2, PNPLA8,
SERPINF2, POLA1, CRABP2, JRK, HGF, TMEM79, PSMB9, TRAF4, PTK2, CELF1, MKRN2, RNASE10, CSGALNACT2, TSKS, CCDC50, ZSWIM9, FBXO27, CDK5R1, TOMM22, TTLL1, GOLIM4, AKR1B10, TMEM139, RPTOR, TFR2,
BUD23, UBA7, CLSPN, CILK1, CFAP44, ARAP3, LRRC8E, MGLL, SGPP2, XPA, NMRK2, GNAI2, EXTL2, MLF2, SUV39H1, TP53TG5, GALR2, CNPY3, ANGPTL2, LCAT, DHX36, OSGEP, NKX2-6, GLIS2, FBXO33,
MSRA, ACAT2, LRRC2, STAG1, ZBTB45, HPS5, SLC40A1, GASK1B, QRFP, PAPSS1, SERTAD2, MAST2, ABLIM3, IL10, CEP76, MAGIX, ACBD5, GADD45A, MAN1B1, POLR3GL, PLXNA1, ZNF442, LDLR, MFN1, ZKSCAN1,
ATRNL1, RCAN3, GRIN2D, DACT2, STT3A, ZNF622, TCP11L2, H4C6, CTSC, C14orf93, TWF1, SULT6B1, ZBTB48, RNF214, DDX17, MIR675, CRYBA1, DENND1B, CA3, ZFP64, MMS19, PLA2G4C, USHBP1, PAPSS2, REM2,
KLHL40, PIK3CG, UBE2J2, C1GALT1C1, LRIT3, BAD, GALNT4, H3C4, DGLUCY, MARCHF8, IMPDH1, LSM4, LRRC46, SEC14L4, ARFGEF2, TPPP, TCF23, PCDH9, HPCA, NGEF, MAGEB3, HPS6, GATAD1, PSMD13, ALOX15B,
ZCCHC9, ATF6B, RBM27, LSM2, ABCA1, YBX3, GSTA3, TMEM14A, NANOG, ZDHHC14, PDCD10, NUB1, XPC, H2AC20, TTC16, MEGF8, IFT46, LENG9, SLC60A1, TARBP1, TBCE, PURG, PLTP, KCNIP2, MIR32,
CYP20A1, SPTBN4, CEP192, PRCC, RAD51B, CBLC, DHDDS, OR5C1, USP28, ZNF205, GPT2, DLST, BBX, SNUPN, CDR2, H2AZ1, METTL16, MRRF, ARL14, H1-2, CPD, NUDT2, GPRASP1, PDK1, MAML1,
CCM2L, SF3B6, CHRND, NARS2, REPS1, RALGAPA1, MCAM, BBS1, HAS3, TBC1D8, TMEM89, GAB1, PRM2, UGT1A10, BET1, DIAPH1, RAB34, FREY1, NSUN3, NCAPH2, LAMTOR5, TAF4B, PYCARD, MOG, PAF1,
IRF1, ACP6, UQCRFS1, DPP9, MAGED2, ZNF729, PSMA6, MAP4K2, KDM4A, NFIX, GPAM, ABCA13, INSL3, H2BC3, COMMD9, FUT2BP, CD72, DOP1A, GPIHBP1, POLI, PGLS, RAPGEFL1, RPAP2, HS3ST6, RSU1,
ANKLE2, LRRN3, SAP18, IFITM5, TMEM267, ZNF839, OLFML2A, PON2, SPCS2, OBSL1, STXBP5, TTC5, DPH5, SLC25A14, NOS2, WRAP53, PIGB, TSC22D2, EEIG1, DCTN5, TIMM9, CASP2, UQCRB, NCALD, EVA1B,
C1QTNF5, TNFRSF4, TUBGCP5, ACAD10, ZNF219, CBFB, ITSN2, DNM3OS, PCDHB11, EML2, PTCH2, MIR141, B2M, LYST, GSTM1, MIF, NDUFB3, MIR98, TSEN54, SNAP29, UBE3A, POLR2D, RSF1, MMADHC, ZNF322,
PRSS57, CSK, LSR, DDX6, SLC45A1, FAR1, OSCP1, SPATA1, PRAMEF8, SLC27A4, DMTF1, THSD1, DIAPH3, TGFBR1, FASTKD4, SFMBT1, CACNB3, PRG2, ODAD3, TGIF1, SCGB1C1, CNMD, IGFALS, TNRC6B, IER3IP1,
CMYA5, RBM18, PTPN22, ZNF277, CA7, SCAPER, GSTK1, EIF2AK2, ARHGDIA, SMIM8, TSSK6, SH2D1B, SNHG12, VCPIP1, TMEM39A, SELENOO, SNORC, CYP2W1, PHF14, RGL1, ANKRA2, WDR12, YJU2, ERBB3, KLHDC3,
SLC5A11, SMC5, TCTA, C1S, PPP1R21, MCU, SPSB1, TMCO4, PACSIN1, SURF1, GARIN1B, CLCF1, PPID, ICE2, SNORD73B, SPARC, DUS1L, MAGOH, PIGH, KDM4B, RNF183, MEAF6, ST3GAL3, OR4E2, PPIL4,
GNPNAT1, DNAAF4, KLHL20, ZC2HC1A, SFXN2, SFSWAP, BRD9, ARL6IP5, PATL1, HINFP, LTBP2, KLHL35, SHCBP1L, TSHZ1, NBN, ZDHHC6, JAGN1, AAGAB, C2CD5, GPRASP2, MED28, UBTF, NAA35, SORD, C3orf38,
PILRB, CDKL5, SLC28A1, RTCA, WDR43, MORF4L1, MICAL1, PEAR1, C1orf54, TBPL1, PDCD5, PAFAH1B2, TEX38, WDHD1, TMEM184C, MGA, RFC4, C2CD2L, ZZZ3, CEP162, MS4A3, CMA1, GPSM1, CAMK2G, OASL,
CHMP7, SMARCAD1, YPEL1, KIFAP3, DCAF1, ZFTRAF1, SLC35F6, YJU2B, PDIA2, PKP3, OTX1, SDS, ISLR, SAP30BP, MIR93, GSTT2, TSPAN12, CFAP161, CEBPB, ZNF821, PAQR5, TRAM2, FANCM, SPIDR, HLTF,
FASTKD2, HDAC2, SENP8, ZSWIM7, LAP3, GAST, PKP1, SELENOH, HPS1, CHRNB1, GPX3, MIR718, PRELID1, MYH7, REXO2, UBE2Z, CELF3, POMT2, PTPN7, PKLR, VASN, DACT3, HROB, OTULIN, TNFRSF18,
PTGES3L, SAMD8, POLR3B, DDX11, FANCL, ENDOV, FGF10, RASIP1, RBL2, FBXO25, ADAMTS1, TSR1, RHPN1, CDK10, RSAD1, DDX1, ITGAL, CALU, RAPGEF1, GDI2, MIR138-1, MMP14, TIPRL, SLC38A8, EBP,
TREML4, SLC25A16, FOXM1, LOC100129924, PDIA3, PGPEP1, HSD17B10, AHNAK, TUBGCP2, MIR23B, SNX33, PCYT1B, ERGIC3, TADA1, EXOC3L4, LAS1L, POU5F1, ZDHHC8, AMHR2, ANKRD6, ZNF750, GUCY2GP, SLC7A1, SULT1A1, FANCG,
GEMIN7, AANAT, CHFR, IL18BP, CUL4A, ITPK1, THYN1, CCDC30, PDPK1, GPD1, DVL3, COG5, ARHGEF40, SNRPA1, TRPM2, OR6S1, ETV3, AVEN, DNAJC2, PARP2, DDOST, PGBD1, HEY1, IFT54, IPO4,
SNORD12, ZBTB44, SLFN12, DYNC1LI1, FKBP1B, B3GALNT2, PIGU, LRRC45, B3GNT4, TSFM, ZFP91, NBL1, RPL39, SOCS2, THOC1, NAXE, ERAP1, COX6A1, NCBP1, BCO2, SMIM10L2A, CYP2S1, METTL22, ZNF467, TTC27,
OR6X1, UBE2E3, ATP6AP1, ZKSCAN8, OXCT1, MRPL10, HELQ, SPG21, OSTM1, AGRN, KBTBD8, LETM1, TTLL12, MTERF3, PLEKHA6, FUT9, EVA1C, SLC25A51, MPHOSPH8, RPL23, SEPSECS, ECHDC1, C2CD4A, RABEP1, ACSM5,
ZFPL1, ESF1, MIR30A, PEX11B, C20orf96, TIMM44, ACTR3B, EGR2, EEPD1, E4F1, ANKLE1, TELO2, BRAP, CAMKMT, DANCR, BDP1, POLR1B, CDPF1, TRIM6-TRIM34, TESPA1, PLK3, ANGPTL4, CLIP3, SCAF4, GALM,
CASKIN2, NME2, DNAJB6, WTAP, TAS1R3, RNF4, RPP21, ANKRD55, ST3GAL2, APH1A, HK1, ZNF292, SCRG1, TMED1, SH2D2A, MYCBP2, YKT6, GLS2, AVPR1B, PLXNA3, TRIM9, MAP2K4, TSC22D4, NR1H3, FOXK2,
TOP3B, YIF1A, LSM5, TAF15, ZNF43, HINT1, C8orf58, NVL, TESK2, PPP1R1B, TXNDC11, DCAF5, MIR3065, KTI12, SMTNL2, ZWINT, EVI2B, POM121, PHGR1, SIPA1L1, UNC13B, GRIN1, PON1, A3GALT2, ADTRP,
TMEM59L, MLYCD, MPP1, NAA11, DYRK2, OR10J1, BPIFC, GTF2H5, LRP4, GSTA1, NOTCH4, BTBD10, EFNB2, MRPS6, SLC1A7, POLR1H, RPRD1A, XPNPEP2, RBP2, APPL2, RNF19B, DGKA, PHYHD1, RPL35, CTF1,
COPS2, SRP54, C10orf88, DDN, YARS1, RPLP2, TNK2, MIR503, IRX5, RAB20, TMEM63A, CEP83, SERPINE2, CDCA7L, ALPG, MERTK, DIMT1, KRT74, GBP3, VPS25, SAXO1, CDC20, ZBTB16, CBR4, WDR11,
VPS11, HACD2, DCP2, COL6A2, MRAP, ABRACL, DNAJC22, C12orf60, ZNF665, ERCC3, ZBTB38, NMI, GAPVD1, EIF2A, MAGT1, GBF1, MIR152, CPEB2, PTPRU, NRG4, WDR19, TPCN1, HABP4, LZTFL1, OSBPL7,
CFB, DDX54, SMN1, RPL11, CDNF, PJA1, CD99L2, NECAP1, TGFB1I1, RPA2, ZNF443, CCDC18, F2R, ZNF35, ABCC2, CPSF4L, HPN, MAPK7, RBM19, AGL, ALDH3B1, DYNLL1, HNRNPH3, PEX16, TTC14,
USF3, NMNAT1, C2orf68, PAX9, APOBEC3B, SLC8A2, TMEM74, TSACC, ANKRD1, MRM1, ZNF383, PPP1R13L, CABYR, H4C16, AGPAT3, SLA2, P2RY14, PTAFR, MTFR1, MARCHF2, TBKBP1, ANXA7, PACSIN3, PXMP4, FERRY3,
CCDC63, CAB39L, CTPS2, NGB, SLC25A29, KCNK13, USP22, SLC12A9, XPNPEP1, CMTM2, GPKOW, MAT2B, MAN2C1, PPARGC1A, SNORA30, SLC3A1, PEX6, SETD6, PPP1CB, MYBBP1A, CH25H, DYNLRB1, SLC25A20, MIR423, VPS29,
JTB, TUBB, C1R, SLC25A18, AFG2A, MIR31, HECTD3, LIN28B, INSL6, TMEM52, MIR194-1, ROMO1, PGK1, C1QTNF1, DCLRE1C, CXCR5, WDR7, ELP3, UBL5, NFYB, FAM50A, SLX1B, NLE1, KLHL6, NABP1,
SMURF2, DAGLB, UBE2D4, MBD1, APOA2, ITPKC, PRSS38, FGFR3, LRFN4, TET2, GPATCH2L, RNF8, LMBR1L, SIAH2, IL27RA, PITPNM1, KRTAP12-1, FBXO3, FBXO41, CEP19, WDR93, METTL14, MIR106B, KIAA0040, FASTKD5,
PLOD1, LMBR1, PDZD4, IDS, CHD4, ZNF585A, NPEPPS, PIGO, ACLY, BPHL, NPR1, U2AF1L4, SCUBE2, RHOV, FYCO1, SNX30, LRRC14, DUOXA1, MIR33A, SLC25A15, QDPR, AFG2B, SNORA74A, GATA2, PTGES,
TM2D2, R3HDM4, BCL2L15, GGACT, IGSF9, PPP1R8, CCT3, ADHFE1, PADI2, MTFR2, SMG8, SMG7, ITGB3BP, CHCHD5, PSMA5, MIR22, TRAM1, TCEANC, EIF3J, TUBGCP3, CFAP410, CNIH2, SIAH1, LYG2, YIPF4,
TMEM80, DCXR, ARPC1A, UBA6, LOC100129361, MANSC1, PRSS56, TTC36, HSH2D, NSRP1, RAD51, CEP120, MAPRE2, PCDHB14, OGN, TSC2, NEFH, ARHGEF11, CYSTM1, GOLM2, TTC8, RFWD3, IL18R1, GAREM1, TIGD2,
DNAJC7, KDM4D, CDKL1, MIR3064, OCLN, PLSCR1, UBR3, DDB2, SIGLEC5, WBP1L, NSUN4, TDRD9, NDC80, PSMD7, SLC17A8, NUDT13, SVIL, PTP4A1, BICRAL, SP7, TRAPPC5, POLR3A, IL5, MSL3, SMAD2,
VMA12, NEU2, SLCO4A1, SLC26A4, UCK1, CLCA1, KRTCAP3, TNNT1, ZNF208, SCN4A, ARL9, ARMC8, TRIP6, NID2, ISOC2, SESN2, DHX16, RBMX2, EIF4G1, SNORD49A, P4HA1, HMCES, DDHD2, HSPA4, PADI6,
TPT1, FNBP1, UTP23, COQ3, FOSL2, DNAJC10, PLCH2, EXOC1, CIBAR2, ANAPC1, WDR37, TM7SF3, RFX2, MAP3K3, ECT2L, CCDC34, B3GNT3, TMEM201, DPY19L4, ALG14, EBF1, SPAG8, RBM7, SAR1B, CBFA2T2,
PI4KB, CYP4F12, RFC3, UPK3B, FCRLB, TMEM106C, MAD2L1, MANBA, MIR186, MRPL9, ZNF91, SYNJ1, RBX1, CAT, KLHL8, H2AC11, OR2V2, MAP1LC3A, MBIP, ELL2, NUP214, TCERG1, HNRNPUL1, MYD88, SSNA1,
JUN, LBP, CFAP96, CTNNBIP1, RTF1, SNRK, TSKU, ASAP1, TMEM248, OR6K2, ATXN2, UQCRC2, GSDME, TRAP1, AKAP19, RASL12, GLS, GALNT15, OR51B2, LMOD3, PRKCSH, C4orf17, AGMO, UFL1, OR10G2,
ECI2, EPX, U2AF1, CTXN2, PLXNB3, CRYBG2, UBA1, SRPK2, PSMA4, GMFG, SLC10A1, AKAP9, CHKA, MPRIP, IPO11, CCDC180, ANPEP, SLC7A9, ZNF653, CFAP300, INCA1, TRMT10B, SERGEF, MIR877, EFCAB7,
SMUG1, XPNPEP3, BRMS1, RAB11FIP2, SLC67A2, NCR1, TERT, H4C4, SPART, RETN, STAT6, BRI3, H3C10, RASD1, CHAMP1, CPXM1, NGRN, CCAR1, MAP3K7, RAB27A, AP3S2, FAM174C, CACFD1, DPH7, FAF2,
KANK3, XYLT2, MICU1, LRRC4C, CYB5B, MAP3K12, NRAS, NT5C3A, SEMA3A, WDR47, GLRX2, TECPR2, SLC22A12, CLK4, ATOH8, GPATCH3, MIR599, MIA2, TWIST2, ZNF764, PTGER1, BIK, SARM1, IQCF5, TTC38,
NOC3L, MAFF, SLC30A6, NODAL, GSK3B, ETV2, CPLX3, SLC39A4, CIDEA, NUP210L, MPHOSPH6, TWNK, TM4SF20, ADAMTS6, TRAPPC10, RPS6KA1, UBA5, FGR, PPIB, RUFY2, SLC35B3, IL11RA, TMTC3, CA8, SLC22A4,
MPI, LRRC23, TRIM23, MIR99B, PHLPP1, KIF3C, IPMK, RSPH6A, C12orf43, IL23A, NDUFA5, PLPP2, AMDHD2, COX6C, SPTLC2, SNORD73A, RSBN1, PRKDC, NDUFAF5, DUT, PTPRA, TRIM17, MIR140, SLC2A5, JMJD8,
PHAX, RPL9, RDH16, CCT6B, TAL2, SNORD71, ADPRHL1, PDS5B, LYRM9, PLCB3, SLC22A1, IL7, CFAP97, SAXO2, CCT8L1P, PYGM, ORAI1, PGPEP1L, IFIT2, SRSF11, HARS1, ACTG1, C17orf58, SF3B5, PPP4R1,
UBR1, ELOVL1, GPR151, DCAF13, USP50, ACTL6B, FBXO36, HECTD4, IL9R, DHRS4, ARMC1, YTHDF3, KCTD18, H1-1, TIGD3, PTPRVP, HSD17B4, COPS7B, MT4, TNFSF13B, TAOK2, SAA4, CIMAP1A, COL20A1, GTF2H2,
CERKL, MYCL, SMARCD3, MIR9-3, BORCS5, TNF, KLC4, FGFBP3, EPPK1, TMEM115, CASP7, SUCLG1, RALGAPB, TMPRSS12, RBMS2, KIF3A, RANBP3, GCG, TSNAXIP1, RCN2, ZC3H7B, SMIM13, WDR55, ZNF595, MFSD8,
DNAAF10, MOB2, NFE2L1, NAA60, PCCA, CSTB, L3HYPDH, MLKL, CEP350, RAC3, RNF135, RPGRIP1L, MZF1, SLC35A3, CLEC11A, ARL2, NXF1, PURB, TRPM4, NEURL3, NOPCHAP1, IMMP2L, CACYBP, KIAA1143, SFMBT2,
SPESP1, ZAP70, GARIN4, HMX2, BTG3, HEATR1, ALDH7A1, ABCF2, MCTS2, MATN1, CARHSP1, APAF1, ORC2, PCGF2, FLNB, SSU72, AKNAD1, ALG3, DNAH11, C17orf67, LSM12, ZFHX2, PHKA2, MRPS33, GPR3,
HSPA1B, CNP, TOM1L1, PLCG1, USP44, C9orf40, TOGARAM1, GALNT6, ADAM21, GOLGA1, PRODH, KIAA1328, FOXP3, SSBP1, DCAF7, CEP250, RAPH1, ADAD2, CTNNB1, UTP6, ATAD2, MGAT3, H3C8, FNDC11, PAPOLA,
SHLD1, MYO7A, GLT8D1, PSEN1, CEP104, COL1A1, NUDT1, ADAP2, CHRNA10, SMOC1, TULP4, PLEKHH1, SEC14L2, MAB21L2, NAGS, DUSP29, VTI1B, ANGPTL8, FBXO43, DDX47, POLR3D, ATP6V0A1, CYP27A1, MRPS16, TAX1BP1,
CRYL1, SOAT1, TEX46, SEC31B, ALG9, SLC46A1, EARS2, OTOP1, SCARNA9, PNCK, QSOX1, FANCC, EPS8L2, WASHC4, MRPL13, MRPS34, SH3GL1, MS4A6A, TXNRD3, CSF3, COL11A2, RAB21, CFAP36, IRAK3, EXD2,
CD200R1, VMA21, ARL2BP, RAB3GAP1, POU5F2, DUSP23, RING1, GTF2H1, USP1
